NFIL3 (nuclear factor, interleukin 3 regulated)
Homo sapiens, ChEA3 tissue library, retina

Content: genes co-expressed with the factor in samples of this tissue

Co-expressed genes (300):
KDM3A YTHDC1 RSRC2 C9orf72 CLK1 SLC25A27 FBXO42 RBPJ MTERF2 CSRNP2 CCDC174 RBM6 KMT5B CLDND1 SF3B1 CXXC4 EIF4A2 PHF10 MSL2 DMTF1 OGA UBXN7 EPC2 PNISR PPP1R21
PHC1 CGGBP1 CCNG2 NSD3 DCP1A ANKRD49 RAD21 FNBP4 ZNF318 WDR19 CCNI RNF38 MOB3B FBXO11 AIF1L SRSF5 FAM184A ZNF22 SENP7 EPC1 PRKAB2 DCTN4 LZTFL1 EMSY WDR48
TSTD2 ZFP37 GPM6A KIT STON1 SCN3B TSC1 ZFP62 ZNF251 BACH2 SLC25A36 SETD5 RBM5 NCAM1 GTF2IP1 KCTD6 MTERF4 PHF21A TTC14 CNOT8 INTS8 NREP MKRN1 MPHOSPH8 ZNF84
TRMT13 EFCAB7 MLLT10 KIDINS220 MBD4 IQCB1 HNRNPK KDM2A RCOR3 TNKS CLK4 ZSCAN26 TIA1 SUPT7L MAP3K7 COMMD3 GTF2IRD2B RP4-665N4.4 SUPT20H KLF3 SNAPC3 DCAF8 CNOT6 MMD LUC7L2
ZNF550 ZBED5 SOX2 KBTBD2 CDKN2AIP PTPRZ1 ZNF641 RAB2B C2CD5 MEAF6 RPL22 CCDC82 LSM11 POGZ ZNF140 RBAK RSPO2 SECISBP2 LRRTM2 CELF1 RBM33 GLCCI1 ZC3H11A NR2C1 USPL1
ZNF300 EPM2AIP1 KIAA0408 SOX4 CGN RBM8A RPL12P30 MPPED2 CCL27 ING3 WAC NSG2 CCNT2 PPIEL ZNF189 HNRNPDL MARCHF8 KIZ PAN3 ANAPC4 MED13L RBBP4 FNBP1L GTF2IP4 PAN2
PAIP2 ARK2C EIF4G2 PCDH19 CDK19 RBM4B ASCL1 BCLAF1 SORCS1 BTG1 SIRT1 ZSCAN9 UBXN2B IKZF5 BTAF1 U2SURP NBPF12 ZBTB26 FABP7 HEYL SRSF11 PCGF3 TMTC2 NES ZSWIM5
ZNF143 SNRNP200 TOP2B BHLHE22 HNRNPH1 TRA2A TRIM24 USP47 DCAF12 DDX17 ANKRD10 RNPC3 RLF KMT2E DENND11 CCDC14 MAPK8 ARGLU1 CCNL1 SUDS3 PURG NR2C2 CWC22 LYSMD1 DAAM1
UBR5 CREBZF MAB21L1 CCT6A3P RBM22 CREB1 PUM2 ZNF589 NKAPD1 MYB CDADC1 LRRN3 UBXN4 ANKZF1 RP11-266L9.6 TUBE1 PRKAR2B AGAP4 GNAL GOLGA6L9 ZNF512 FBXW7 PRPF39 TARDBP HECTD2
COG3 RIMKLB BMAL1 DNALI1 CELF2 PRP4K MACO1 PRPF38A NRCAM LMBR1L VASH2 MEX3A CRACD ADGRL2 NAA16 SPIN1 NWD2 TRIM67 SULT1C4 C2orf68 IL18BP SESTD1 NKTR ZNF117 JMY
LUC7L3 CEP15 CBLB EIF1B PTPRD CYP4F25P ZNF488 GTF2I ANKRA2 RBBP6 ZMAT1 SRRM4 MARCHF6 BMI1 LATS1 RBM17 PMS2CL PPP1R14C ARHGEF7 PTMA DLL1 AGO4 PCDHB15 REV1 EML4
SREK1 CRIP3 UPF2 PLXNC1 NPIPP1 ZNF397 RIMS3 PRPF38B KLHL7 ZBTB10 PRDM1 PLPPR1 USP42 DCAF5 CEP95 LRRC37B TRIM9 ZNF3 UBA5 ZNF354A ZDHHC17 TRIM52 PAXBP1 RNF144A ZNF502
